Organism: Homo sapiens
Source: Harmonizome dataset COMPARTMENTS Text-mining Protein Localization Evidence Scores
Set type: cellular component
Association: protein-cellular component associations from automated text-mining of biomedical literature
Measurement: association by text-mining

Genes (86):
FANCD2, FANCA, FANCC, FANCI, FANCM, FANCF, FANCE, BRCA2, FANCL, FAAP24, BRIP1, PALB2, FANCG, FAAP100, BRCA1, FAN1, STRA13, HELQ, UBE2T, RAD51, FANCB, ZNF169, MRPL36, CENPS, GGNBP2,
ATM, EXD2, CHEK1, XRCC3, MRE11, RBBP8, ATRIP, XRCC2, RAD18, PHF2, PRKN, GGNBP1, USP1, TELO2, ERCC4, SLX4, RMI1, PLRG1, HBS1L, RTEL1, DNAJC7, TOPBP1, NBN, BLM, XPA,
PRPF19, NHEJ1, PCNA, UROS, RMI2, GLRA1, OAZ3, RAD17, APEH, HBG1, GGN, CHEK2, ALDH2, CCNE2, RAD50, ATAD5, UBE2H, CDC25A, ATR, DDN, ERCC1, BCAS2, TIPARP, SAA1, EIF2AK2,
TOP3A, BIK, BCL11A, CUL1, RAD51C, RNF168, CAND1, CDC5L, SBDS, CCNE1, RECQL4

Gene list: fanconi anaemia nuclear complex
A protein complex composed of the Fanconi anaemia (FA) proteins including A, C, E, G and F (FANCA-F). Functions in the activation of the downstream protein FANCD2 by monoubiquitylation, and is essential for protection against chromosome breakage. (Gene Ontology, GO_0043240)
